JHH4 LIVER TenPx40
Homo sapiens, Enrichr library CCLE Proteomics 2020

Set type: proteins with high abundance in a cell line or tissue by mass spectrometry
Resource: https://portals.broadinstitute.org/ccle

Genes (392):
HMGA2, OSBPL1A, EDIL3, RPP21, PADI3, PAWR, PCDH10, IMPDH2, FSTL3, BICDL1, FBN1, CCDC9B, PATZ1, GEMIN8, UBASH3B, PMS1, NOL4, FGD6, AKIRIN2, TOM1L1, GFRA1, PSMC3IP, ZNHIT2, TBCE, TRPS1,
AIRIM, PAAF1, FILIP1, MVB12A, FHL3, VCAN, AGFG1, HAAO, HERC6, PDZK1, AIDA, DCAF6, FZD7, BHLHE41, MINPP1, SPANXB1, DNM1, STRN4, SIRPA, IL17RC, SIT1, TP53BP2, ANKRD40, HOGA1, HAVCR2,
PIH1D1, EPHB2, PALLD, MT1L, GRB10, CNN3, DHX32, EPN1, VSNL1, APEX2, MRTFA, PDK2, ERCC1, TPM1, OCC1, EIF3K, ITGA5, SUMF2, CDK14, GSDME, IGF2BP3, FNDC1, NCS1, ARHGEF40, UBE2E3,
PRODH, ITGAV, CORO1C, YAE1, UBALD2, DMAC2, TTC5, PSME3, SLC20A1, LIMD1, SMYD2, GEMIN7, CEP68, PON2, BMF, PCLO, NUFIP2, TRAPPC9, UBA2, EID2, SEMA3F, NNMT, CGB2, TSC22D2, NEMP2,
SSX1, TRIM47, MT2A, HEXIM1, RSU1, FRMD4A, LRP1B, TTI1, EIF5A2, ZFHX4, AMPH, FGF1, TTPAL, CT45A5, RNF25, ANKMY2, ZMIZ1, THADA, MYL6B, RTL8A, CPNE8, MAGEC2, MYL9, CINP, HSPA12A,
LASP1, DYNC2H1, LIAT1, JCAD, SCRN3, NME4, SCRN2, PDLIM7, FLNA, PLEKHA1, HABP4, PNKP, SRF, ARL6IP6, RBKS, RAMAC, CIBAR1, LRRC25, PPM1G, MMS19, SLC6A11, TAGLN2, AHR, KIF13A, DYNC1LI2,
CHMP1B, IGSF3, PITRM1, ZNF8, RASSF7, COBLL1, NMT1, COPRS, RPL22, DCTN5, DSTN, CDPF1, TAGLN, RUNDC1, PSG1, KIRREL1, GPATCH2, CDK6, CCDC102B, DCDC2, CNN1, IL18, STXBP4, PPP1R12C, PTMS,
DUSP3, FILIP1L, RAB13, ILK, GAGE3, VCAM1, CAMK4, SLC38A3, CALD1, APOE, IRS1, SSBP4, ARL4C, RPUSD4, RTKN, TOR1AIP2, PRKAB2, POLM, CADM3, CASP7, HIF1AN, PHLDB1, ARFGAP1, HEXIM2, CYP27A1,
THBS1, TGFB1I1, IRF2BP1, COL8A1, COL11A1, PNMA1, SHH, CACHD1, PRKAA1, PROCR, MYL3, URI1, HSPG2, NALCN, RASA1, TRIM44, MNS1, GAGE2A, FOXP1, IDNK, MAMLD1, EHBP1, ASAP2, YWHAH, EIF6,
RNF43, B3GNT3, AMT, CTTNBP2NL, PALMD, HGS, CTTNBP2, NDN, AGT, MTCL1, AAMP, IFT74, PSG9, RTN4RL2, AQP5, WDR1, EREG, DCBLD2, DNAL4, POLD4, FKBP10, FGGY, IVNS1ABP, ADSS2, UXT,
DYNC2I2, NECTIN2, LMCD1, TRIL, HLA-DQB2, HPGD, IFT22, DNAAF10, PARD3, KCMF1, ALS2, RNF157, ARSL, ARMC7, SERPINE1, LRRC32, TSLIG1, MXRA7, PSG6, TNS2, NLE1, TLCD1, RIN1, RBBP9, TCEA3,
METAP1, PCGF2, FBLN1, TGIF1, CFH, CIAO1, TAB2, RBPMS, TBXAS1, ITGB1, DDAH2, NTS, ACP5, HOXB7, PAGE5, RAPGEF2, RNF214, SP140L, UBOX5, HNF1A, OLFML3, C1orf198, LRG1, ATXN7L2, POLL,
APPL2, DPCD, RPAP3, MAPRE3, TSC22D1, HSPBP1, ZFAND2B, GAGE7, RBM48, NT5C3B, DUSP23, RNMT, TSEN34, CD200, NME7, AMOTL1, PAX6, KCTD2, FNBP1L, STEAP3, JAG1, MDGA1, PRKCA, KMT2B, TMEM65,
LFNG, FAM89A, EDARADD, PHLDA1, IFT52, TXLNG, TATDN1, SMIM1, VASP, ENAH, RPAIN, LPP, CIAO2B, JADE1, SMTN, PMM1, CSRP2, ZNF460, KNTC1, SOD3, TRIM46, NHS, PEG10, IGFBP7, TREM1,
ALPK1, DNAH5, BICC1, ANKIB1, HS3ST1, TRUB1, KCNQ1, ITGB3, LAMA2, ATE1, XRCC1, HSPB1, CACUL1, ZBTB44, WRN, PKHD1L1, ZNF281, TTC38, PAFAH1B3, MYH7B, ZYX, MMP7, DDX55, CNN2, PVR,
IL2RG, CNOT2, BTBD8, FAT4, ERF, COL18A1, DXO, MT1E, YWHAQ, VPS37B, PPP4R1, TPM3, METTL13, PTPN13, DCTN6, CDT1, NUDCD3
